# gamma-aminobutyric acid receptor clustering

Organism: Drosophila melanogaster
Source: Gene Ontology annotations
Aspect: biological process
Evidence codes: IBA biological aspect of ancestor

The receptor clustering process in which gamma-aminobutyric acid (GABA) receptors are localized to distinct domains in the cell membrane.

Genes annotated directly (1):
- cin (cinnamon): involved in, IBA

Identifier: GO:0097112
Synonyms: GABA receptor clustering
Parent terms: is a neurotransmitter-gated ion channel clustering; part of postsynaptic membrane organization
